nuclear-transcribed mRNA catabolic process, nonsense-mediated decay (GO:0000184)
Caenorhabditis elegans, WormEnrichr library GO Biological Process GeneRIF Predicted zscore

Set type: genes predicted for the term from their co-expression with genes already linked to it

Genes (200):
adpr-1, ama-1, apc-1, apc-17, athp-1, athp-2, atl-1, atm-1, attf-3, B0250.7, B0511.12, bath-11, bath-14, bath-19, bath-3, bath-34, bath-7, bltp-2, btf-1, C09D4.4, C16C8.21, C18H2.2, C27F2.7, C28H8.3, C32D5.10,
C50F2.2, cars-2, catp-6, ced-7, cin-4, cip-2A, citk-2, clk-2, cmtr-1, cua-1, cyk-3, D2096.16, dcaf-1, ddb-1, ddx-19, depd-5, dgk-4, dhc-1, dis-3, dna-2, dock-11, dog-1, duo-1, ecps-1, eel-1,
egl-45, ego-1, F26F2.7, F41H10.3, F45F2.10, F52C6.3, F54B3.1, F54D10.4, F59H6.2, fbxa-193, fbxa-198, fbxa-203, fbxa-212, fbxc-43, gcn-2, gex-3, gop-1, gsox-1, H05L14.2, hecd-1, heri-1, him-1, him-6, hmp-2, htp-3,
hum-2, iars-1, ints-1, ints-2, jmjd-1.2, K01A11.3, K05C4.4, K06B9.4, K10C3.5, klp-19, lars-1, lat-1, let-363, let-502, let-711, let-716, lin-13, lpd-3, lrg-1, lst-6, M116.5, M162.9, magu-1, mask-1, mel-28,
mel-46, mes-3, met-2, mlst-8, msh-5, msh-6, mtm-1, mut-7, nefr-1, nmy-2, npp-12, npp-14, npp-21, npp-3, npp-6, ocrl-1, parg-1, parn-1, pdzd-8, phka-1, phkb-1, picd-1, pid-5, pole-1, polq-1,
prp-8, psme-4, puf-12, R02F2.7, R05D3.12, R119.1, rbd-1, rde-1, rev-3, rgr-1, rig-4, rin-1, rmh-1, rod-1, rpoa-1, rpoa-2, rrf-3, rtel-1, sax-7, scc-2, scc-3, scpr-1, sep-1, sin-3, smc-4,
smc-6, smgl-1, smgl-2, snpc-4, ssl-1, T08D2.8, T11G6.5, T14B4.1, T24B8.7, taf-2, tag-151, tbck-1, tftc-1, thoc-2, tim-1, toe-1, top-3A, top-3B, tra-2, trr-1, ttc-17, ubr-1, ubr-4, ubr-5, unc-71,
usp-48, utp-20, vab-1, vps-11, vps-13A, vps-18, vps-8, W06A11.4, wrn-1, xpd-1, Y35H6.3, Y37H2A.18, Y37H2A.7, Y48G1BM.8, Y53C10A.1, Y53F4B.9, Y54E10A.11, Y71H2B.5, Y79H2A.4, ythc-2, zim-3, ZK688.5, znfx-1, ztf-20, zyg-9
